GO term: negative regulation of transcription elongation by RNA polymerase II
Species: Caenorhabditis elegans
Database: Gene Ontology annotations
Description: Any process that stops, prevents, or reduces the frequency, rate or extent of transcription elongation, the extension of an RNA molecule after transcription initiation and promoter clearance by the addition of ribonucleotides, catalyzed by RNA polymerase II.
Identifier: GO:0034244
Synonyms: negative regulation of RNA elongation from RNA polymerase II promoter; negative regulation of transcription elongation from RNA polymerase II promoter
Parent terms: is a negative regulation of DNA-templated transcription, elongation; is a regulation of transcription elongation by RNA polymerase II
Regulates: negatively regulates transcription elongation by RNA polymerase II
Aspect: biological process
Evidence codes: IBA biological aspect of ancestor

Genes annotated directly (1):
- gei-13 (Gex-3-interacting protein 13): involved in, IBA
